Organism: Homo sapiens
Source: Enrichr library BioPlex 2017
Set type: proteins that physically interact with the named protein or belong to its complex
Resource: http://bioplex.hms.harvard.edu/

Genes (42):
- RPRD1B (regulation of nuclear pre-mRNA domain containing 1B)
- PDXDC2P (pyridoxal dependent decarboxylase domain containing 2, pseudogene)
- FCGR3B (Fc gamma receptor IIIb)
- GFER (growth factor, augmenter of liver regeneration)
- SATB2 (SATB homeobox 2)
- TRIM33 (tripartite motif containing 33)
- ENTREP1 (endosomal transmembrane epsin interactor 1)
- SPAG7 (sperm associated antigen 7)
- CUL3 (cullin 3)
- RHOA (ras homolog family member A)
- CTH (cystathionine gamma-lyase)
- HDGFL2 (HDGF like 2)
- CDKL5 (cyclin dependent kinase like 5)
- TMA16 (translation machinery associated 16 homolog)
- MAP7D2 (MAP7 domain containing 2)
- CORO7 (coronin 7)
- HELZ (helicase with zinc finger)
- KLHL26 (kelch like family member 26)
- ADSL (adenylosuccinate lyase)
- MIOS (meiosis regulator for oocyte development)
- FBXL17 (F-box and leucine rich repeat protein 17)
- PRIM2 (DNA primase subunit 2)
- MITF (melanocyte inducing transcription factor)
- NUDCD3 (NudC domain containing 3)
- PIR (pirin)
- RELB (RELB proto-oncogene, NF-kB subunit)
- NRGN (neurogranin)
- RBM12 (RNA binding motif protein 12)
- PCMT1 (protein-L-isoaspartate (D-aspartate) O-methyltransferase)
- KLHL27 (kelch like family member 27)
- NARS1 (asparaginyl-tRNA synthetase 1)
- CTU2 (cytosolic thiouridylase subunit 2)
- KLHL22 (kelch like family member 22)
- HOOK3 (hook microtubule tethering protein 3)
- KRABD3 (KRAB domain containing 3)
- PCDHGA5 (protocadherin gamma subfamily A, 5)
- ID2 (inhibitor of DNA binding 2)
- POLDIP3 (DNA polymerase delta interacting protein 3)
- UBE2M (ubiquitin conjugating enzyme E2 M)
- PRIM1 (DNA primase subunit 1)
- MAP3K13 (mitogen-activated protein kinase kinase kinase 13)
- TCEA1 (transcription elongation factor A1)

Set: KLHL20
